Drugs and their targets in the Therapeutic Target Database (DSigDB)
Organism: Homo sapiens
Each line gives the genes, then the name.

inhibitor of DRD1 -> Trimopam
inhibitor of DRD1 -> CHEMBL299511
inhibitor of DRD1 -> CHEMBL457275
inhibitor of DRD1 -> 2-Methoxyapomorphine
inhibitor of DRD1 -> A-70108
inhibitor of DRD1, CHRNA7, CHRFAM7A -> 3-bromoboldine
inhibitor of DRD1, CHRNA7, CHRFAM7A -> 3,8-dibromoboldine
multitarget of DRD1, DRD2; agonist of DRD1, DRD2; drug s of DRD1, DRD2 -> pergolide
inhibitor of DRD1, DRD3 -> Etoloxamine
inhibitor of DRD1, DRD3, ADORA3 -> (+)-Butaclamol
activator of CALY; agonist of DRD1, DRD5 -> SKF 38393
inhibitor of DRD1, HTR1A -> CHEMBL506721
inhibitor of DRD1, HTR1A -> (R)-2,11-Diaminoaporphine
inhibitor of DRD1, HTR1A -> CHEMBL482276
inhibitor of DRD1, SLC6A3 -> Norstephalagine
antagonist of DRD2; drug s of DRD2 -> Fluspirilene
agonist of DRD2; drug s of DRD2 -> Pardoprunox
antagonist of DRD2; drug s of DRD2 -> Paliperidone
antagonist of DRD2; drug s of DRD2 -> Lamectacin
antagonist of DRD2; drug s of DRD2 -> chlorprothixene
antagonist of DRD2; drug s of DRD2 -> SERTINDOLE
agonist of DRD2; drug s of DRD2 -> mesoridazine
antagonist of DRD2; agonist of DRD2; drug s of DRD2 -> quetiapine
agonist of DRD2; drug s of DRD2 -> dopamine
antagonist of DRD2; drug s of DRD2 -> chlorpromazine
antagonist of DRD2; drug s of DRD2 -> Nomifensine
antagonist of DRD2; drug s of DRD2 -> metoclopramide
antagonist of DRD2; drug s of DRD2 -> ACETOPHENAZINE
inhibitor of GAA, MGAM; drug s of GAA, DRD2, MGAM; antagonist of DRD2 -> acarbose
antagonist of DRD2; drug s of DRD2 -> perphenazine
antagonist of DRD2; drug s of DRD2 -> pimozide
antagonist of DRD2; drug s of DRD2 -> Carphenazine
antagonist of DRD2; drug s of DRD2 -> haloperidol
drug s of DRD2 -> MOLINDONE
agonist of DRD2; drug s of DRD2 -> 6-(ethylphenylsulfamoyl)-4-oxo-1,4-dihydroquinoline-3-carboxylic acid 2-methoxy-benzylamide
antagonist of DRD2; drug s of DRD2 -> loxapine
inhibitor of CTPS1; agonist of DRD2; drug s of DRD2 -> Rotigotine
antagonist of DRD2; drug s of DRD2 -> risperidone
antagonist of DRD2; drug s of DRD2 -> prochlorperazine
agonist of DRD2; drug s of DRD2 -> AC1L42OU
